Set: Gastrointestinal Diseases
Species: Homo sapiens
Database: Enrichr library DisGeNET
Set type: genes associated with a disease
Resource: https://www.disgenet.org

Genes (55):
NUP155, FAAH, TGM2, RET, MIR369, TNF, TFF1, S100A8, FMO3, GUCY2C, GAST, TP53, KEAP1, PSG2, MIR26B, S100B, NOD2, MYB, MTHFR, CXCL8, TBC1D9, IL1B, MYLK, CSF3, CPE,
MIR15A, PON1, MIR375, NR1I2, PRSS57, IL1A, CFTR, CEACAM3, CEACAM5, PROK2, TGFBR2, NFE2L2, CHD8, PON3, ABCC2, ABCB1, CCK, SCT, SPI1, CEACAM7, POMC, CTSW, SLC6A4, TGFB1, MTR,
MUTYH, EDN1, ACAD8, TNFRSF17, HOTAIR
